alpha-tubulin binding
Homo sapiens, Harmonizome dataset GO Molecular Function Annotations 2025

Interacting selectively and non-covalently with the microtubule constituent protein alpha-tubulin. (Gene Ontology, GO_0043014)

Link: http://amigo.geneontology.org/amigo/term/GO:0043014
Set type: molecular function
Association: gene-molecular function associations from curated gene annotations
Measurement: association by literature curation

Genes (36):
SPAST BBS4 GJA1 TBCE DLEC1 RACGAP1 FNTA BEX4 OFD1 DIP2B ARL8B SPMIP6 SNCA TAOK1 HDAC6 TBCEL ARL8A PACRG LRRC61 ARL4C ENKD1 FAM110C EFHC1 TRIM36 CDK5R1
TTLL7 TRPV4 B4GALT1 SETD2 DNAL1 EML4 INO80 FYN TRAPPC14 WIPF3 WASHC1
